# isolated sulfite oxidase deficiency

Organism: Homo sapiens
Source: DISEASES (Jensen lab), knowledge channel; confidence from 1 to 5

An inherited metabolic disorder characterized by increased sulfite in the urine with markedly decreased inorganic sulfate excretion and resulting in variable phenotypes ranging from severe early onset disease to late-onset, milder disease that has material basis in homozygous or compound heterozygous mutation in SUOX on 12q13.2.

Genes annotated directly (1):
- SUOX (sulfite oxidase): confidence 5, MedlinePlus

Identifier: DOID:0111270
Synonyms: sulfite oxidase deficiency; sulfocysteinuria; SUOX-RELATED DISORDER
Parent terms: is a autosomal recessive disease; is a amino acid metabolic disorder
